Organism: Homo sapiens
Source: CellMarker 2.0
Tissue: Lung
Condition: Non-small Cell Lung Cancer

Marker genes (2):
- CD8A (CD8 subunit alpha): experiment (PMID 34804043)
- CD3D (CD3 delta subunit of T-cell receptor complex): experiment (PMID 34804043)

Cell type: CD8+ T cell, Lung, Non-small Cell Lung Cancer
Cell Ontology: CL:0000625
Papers: Single-Cell RNA Sequencing Reveals the Heterogeneity of Tumor-Associated Macrophage in Non-Small Cell Lung Cancer and Differences Between Sexes. Frontiers in immunology 2021 (PMID 34804043)
